Ehlers-Danlos syndrome kyphoscoliotic type 2
Homo sapiens, Rat Genome Database disease ontology annotations

An Ehlers-Danlos syndrome that is characterized by severe muscle hypotonia at birth, progressive scoliosis, joint hypermobility, hyperelastic skin, myopathy, sensorineural hearing impairment, and normal pyridinoline excretion in urine and that has material basis in homozygous or compound heterozygous mutation in the FKBP14 gene on chromosome 7p15.

Identifier: DOID:0080735
Synonyms: EDSKMH; EDSKSCL2; Ehlers-Danlos syndrome with progressive kyphoscoliosis, myopathy, and hearing loss
Parent terms: is a autosomal recessive disease; is a muscular disease; is a Ehlers-Danlos syndrome; is a Hearing Loss; is a Kyphoscoliosis
Evidence codes: IAGP association of genotype and phenotype

Genes annotated directly (1):
- FKBP14 (FKBP prolyl isomerase 14): IAGP from OMIM; IAGP from ClinVar PMID:28492532
